# AlgU iModulon

Organism: Pseudomonas syringae pv. tomato DC3000
Source: iModulonDB, dataset modulome
Method: independent component analysis of an RNA expression compendium
Expression variance explained: 2.81%

Member genes:
- PSPTO_RS00465: phosphomannomutase/phosphoglucomutase [Carbohydrate transport and metabolism]
- PSPTO_0119: insulinase family protein [Function unknown]
- algR (PSPTO_0127): response regulator transcription factor [Transcription]
- osmC (PSPTO_0152): OsmC family protein [Post-translational modification, protein turnover,and chaperones]
- PSPTO_0154: DUF1161 domain-containing protein [Function unknown]
- PSPTO_0155: dodecin domain-containing protein [Function unknown]
- PSPTO_0156: DUF883 domain-containing protein [Function unknown]
- PSPTO_0219: YjbQ family protein [Function unknown]
- PSPTO_0220: hypothetical protein
- PSPTO_RS01215: DUF1534 domain-containing protein
- PSPTO_0281: DNA binding protein
- PSPTO_0304: sensor domain-containing diguanylate cyclase [Signal transduction mechanisms]
- PSPTO_0318: DUF2388 domain-containing protein [Function unknown]
- PSPTO_0333: BON domain-containing protein [Function unknown]
- PSPTO_RS01965: type IV secretion protein Rhs [Cell wall/membrane/envelope biogenesis]
- PSPTO_0374: hypothetical protein
- PSPTO_0380: MAPEG family protein [Function unknown]
- PSPTO_0388: lipoprotein
- PSPTO_0389: MliC family protein [Cell wall/membrane/envelope biogenesis]
- PSPTO_0451: ATP-dependent zinc protease [Post-translational modification, protein turnover,and chaperones]
- PSPTO_0453: DUF2780 domain-containing protein [Function unknown]
- choW (PSPTO_0463): choline ABC transporter permease subunit [Inorganic ion transport and metabolism]
- PSPTO_0464: choline ABC transporter substrate-binding protein [Amino acid transport and metabolism]
- PSPTO_0468: hypothetical protein
- PSPTO_0469: cell division protein ZapA [Cell cycle control, cell division, chromosome partitioning]
- PSPTO_0507: YqaE/Pmp3 family membrane protein [Function unknown]
- PSPTO_RS03535: hypothetical protein
- PSPTO_0675: alpha/beta hydrolase [Lipid transport and metabolism]
- PSPTO_0676: mechanosensitive ion channel [Cell wall/membrane/envelope biogenesis]
- PSPTO_0742: acyl dehydratase [Lipid transport and metabolism]
- PSPTO_0743: 3-oxoacyl-ACP reductase [Lipid transport and metabolism]
- PSPTO_0744: acetyl-CoA C-acetyltransferase [Lipid transport and metabolism]
- cueR (PSPTO_0749): Cu(I)-responsive transcriptional regulator [Transcription]
- PSPTO_0750: copper-translocating P-type ATPase [Inorganic ion transport and metabolism]
- copZ (PSPTO_0752): heavy-metal-associated domain-containing protein [Energy production and conversion]
- PSPTO_0764: calcium:proton antiporter [Inorganic ion transport and metabolism]
- PSPTO_0891: hypothetical protein
- PSPTO_0993: hypothetical protein
- PSPTO_1164: OmpA family protein [Cell wall/membrane/envelope biogenesis]
- PSPTO_1185: hypothetical protein
- PSPTO_1195: cellulose biosynthesis cyclic di-GMP-binding regulatory protein BcsB [Function unknown]
- wecB (PSPTO_1196): UDP-N-acetylglucosamine 2-epimerase (non-hydrolyzing) [Cell wall/membrane/envelope biogenesis]
- PSPTO_1202: DUF3509 domain-containing protein [Function unknown]
- PSPTO_1207: TonB-dependent siderophore receptor [Inorganic ion transport and metabolism]
- algA (PSPTO_1232): mannose-1-phosphate guanylyltransferase/mannose-6-phosphate isomerase [Cell wall/membrane/envelope biogenesis]
- algF (PSPTO_1233): alginate biosynthesis protein AlgF [Cell wall/membrane/envelope biogenesis]
- algJ (PSPTO_1234): alginate O-acetylase [Function unknown]
- algI (PSPTO_1235): MBOAT family protein [Cell wall/membrane/envelope biogenesis]
- algL (PSPTO_1236): mannuronate-specific alginate lyase [Cell wall/membrane/envelope biogenesis]
- algX (PSPTO_1237): alginate biosynthesis protein AlgX [Cell wall/membrane/envelope biogenesis]
- algG (PSPTO_1238): mannuronan 5-epimerase AlgG [Cell wall/membrane/envelope biogenesis]
- algE (PSPTO_1239): alginate export family protein [Function unknown]
- algK (PSPTO_1240): sel1 repeat family protein [Function unknown]
- PSPTO_1241: PilZ domain-containing protein [Cell wall/membrane/envelope biogenesis]
- PSPTO_1242: glycosyltransferase family 2 protein [Cell wall/membrane/envelope biogenesis]
- algD (PSPTO_1243): nucleotide sugar dehydrogenase [Coenzyme transport and metabolism]
- sodC (PSPTO_1338): superoxide dismutase family protein [Inorganic ion transport and metabolism]
- PSPTO_1363: sugar porter family MFS transporter [Amino acid transport and metabolism]
- hrpR (PSPTO_1379): sigma-54-dependent Fis family transcriptional regulator [Transcription]
- hrpV (PSPTO_1391): negative regulator of hrp expression HrpV [Function unknown]
- PSPTO_1410: ethanolamine utilization protein
- PSPTO_1417: glycine zipper 2TM domain-containing protein [Function unknown]
- PSPTO_1485: DUF3509 domain-containing protein [Function unknown]
- PSPTO_1489: NADH:flavin oxidoreductase/NADH oxidase [Energy production and conversion]
- PSPTO_1490: response regulator [Signal transduction mechanisms]
- PSPTO_1491: tellurite resistance TerB family protein [Function unknown]
- PSPTO_1506: OmpA family protein [Cell wall/membrane/envelope biogenesis]
- PSPTO_1507: DUF4398 domain-containing protein [Function unknown]
- PSPTO_1511: hypothetical protein
- PSPTO_1512: DUF72 domain-containing protein [Function unknown]
- PSPTO_1513: extensin family protein [Function unknown]
- PSPTO_1588: hypothetical protein
- PSPTO_1594: DUF2177 family protein [Function unknown]
- PSPTO_1596: CsbD family protein
- PSPTO_1607: hypothetical protein
- PSPTO_1608: PQQ-dependent sugar dehydrogenase [Carbohydrate transport and metabolism]
- PSPTO_1619: hypothetical protein
- PSPTO_1625: DUF3309 domain-containing protein [Function unknown]
- PSPTO_1631: osmoprotectant NAGGN system M42 family peptidase [Carbohydrate transport and metabolism]
- ngg (PSPTO_1632): N-acetylglutaminylglutamine synthetase [Coenzyme transport and metabolism]
- asnB (PSPTO_1633): N-acetylglutaminylglutamine amidotransferase [Amino acid transport and metabolism]
- PSPTO_1707: sorbosone dehydrogenase family protein [Carbohydrate transport and metabolism]
- PSPTO_1730: NAD(P)H-dependent oxidoreductase [Function unknown]
- fumC-1 (PSPTO_1731): class II fumarate hydratase [Energy production and conversion]
- PSPTO_1739: GGDEF domain-containing protein [Signal transduction mechanisms]
- PSPTO_1824: DUF2790 domain-containing protein [Function unknown]
- PSPTO_1847: Arc family DNA-binding protein [Function unknown]
- PSPTO_1870: PAS domain-containing hybrid sensor histidine kinase/response regulator [Signal transduction mechanisms]
- PSPTO_1910: SH3 domain-containing protein [Signal transduction mechanisms]
- fliC (PSPTO_1949): flagellin [Cell motility]
- PSPTO_RS10440: hypothetical protein [Cell motility]
- acnA (PSPTO_2016): aconitate hydratase AcnA [Energy production and conversion]
- PSPTO_2023: 3'-5' exoribonuclease [Replication, recombination and repair]
- PSPTO_2029: NADP-dependent oxidoreductase [Function unknown]
- PSPTO_2042: alpha/beta fold hydrolase [Function unknown]
- PSPTO_2048: LuxR family transcriptional regulator [Transcription]
- PSPTO_2051: ankyrin repeat domain-containing protein [Function unknown]
- PSPTO_2054: PLDc N-terminal domain-containing protein [Function unknown]
- PSPTO_RS10655: hypothetical protein
- PSPTO_2071: hypothetical protein
- PSPTO_2207: lipoprotein
- PSPTO_2247: lipoprotein
- PSPTO_RS11670: DUF1534 domain-containing protein
- PSPTO_2256: transglycosylase SLT domain-containing protein [Cell wall/membrane/envelope biogenesis]
- PSPTO_2350: YgdI/YgdR family lipoprotein [Function unknown]
- PSPTO_2377: hypothetical protein
- PSPTO_RS12775: DUF4198 domain-containing protein [Inorganic ion transport and metabolism]
- PSPTO_2467: MFS transporter [Amino acid transport and metabolism]
- PSPTO_2470: SMP-30/gluconolactonase/LRE family protein [Carbohydrate transport and metabolism]
- PSPTO_2471: DUF1206 domain-containing protein [Function unknown]
- PSPTO_2492: SDR family oxidoreductase [Lipid transport and metabolism]
- PSPTO_2500: MFS transporter [Amino acid transport and metabolism]
- PSPTO_2506: RcnB family protein [Cell wall/membrane/envelope biogenesis]
- poxB (PSPTO_2510): ubiquinone-dependent pyruvate dehydrogenase [Energy production and conversion]
- PSPTO_2605: TonB-dependent receptor [Cell wall/membrane/envelope biogenesis]
- PSPTO_2622: NAD-dependent protein deacetylase [Transcription]
- PSPTO_2649: CAP domain-containing protein [Function unknown]
- PSPTO_2650: membrane protein [Signal transduction mechanisms]
- PSPTO_2659: flavin reductase family protein [Function unknown]
- PSPTO_RS13850: hypothetical protein
- PSPTO_2684: hypothetical protein
- PSPTO_2695: SDR family oxidoreductase [Carbohydrate transport and metabolism]
- PSPTO_2716: response regulator [Signal transduction mechanisms]
- PSPTO_2734: acyltransferase [Lipid transport and metabolism]
- PSPTO_2748: GNAT family N-acetyltransferase [Transcription]
- PSPTO_2760: alpha-1,4-glucan--maltose-1-phosphate maltosyltransferase [Carbohydrate transport and metabolism]
- PSPTO_2769: DUF3053 domain-containing protein [Cell wall/membrane/envelope biogenesis]
- PSPTO_2807: GGDEF domain-containing protein [Signal transduction mechanisms]
- PSPTO_2895: hypothetical protein [Cell cycle control, cell division, chromosome partitioning]
- PSPTO_2896: PAS domain-containing protein [Nucleotide transport and metabolism]
- treS (PSPTO_2952): maltose alpha-D-glucosyltransferase [Carbohydrate transport and metabolism]
- PSPTO_3016: MmcQ/YjbR family DNA-binding protein [Function unknown]
- PSPTO_3114: lipoprotein
- PSPTO_3115: hypothetical protein
- PSPTO_3123: hypothetical protein
- glgA (PSPTO_3125): glycogen synthase GlgA [Nucleotide transport and metabolism]
- treZ (PSPTO_3126): malto-oligosyltrehalose trehalohydrolase [Carbohydrate transport and metabolism]
- malQ (PSPTO_3127): 4-alpha-glucanotransferase [Carbohydrate transport and metabolism]
- glgX (PSPTO_3130): glycogen debranching protein GlgX [Carbohydrate transport and metabolism]
- PSPTO_3165: lipoprotein [Function unknown]
- PSPTO_3174: DUF883 family protein [Function unknown]
- PSPTO_3230: ShlB/FhaC/HecB family hemolysin secretion/activation protein [Intracellular trafficking, secretion, and vesicular transport]
- PSPTO_3264: alpha/beta hydrolase [Lipid transport and metabolism]
- PSPTO_3296: transporter [Inorganic ion transport and metabolism]
- PSPTO_3308: general secretion pathway protein GspN
- PSPTO_3309: general secretion pathway protein GspM [Intracellular trafficking, secretion, and vesicular transport]
- PSPTO_3311: general secretion pathway protein GspK [Intracellular trafficking, secretion, and vesicular transport]
- PSPTO_3312: prepilin-type N-terminal cleavage/methylation domain-containing protein [Cell motility]
- PSPTO_3313: type II secretion system protein [Cell motility]
- gspH (PSPTO_3314): prepilin-type N-terminal cleavage/methylation domain-containing protein [Intracellular trafficking, secretion, and vesicular transport]
- gspG (PSPTO_3315): type II secretion system major pseudopilin GspG [Intracellular trafficking, secretion, and vesicular transport]
- gspF (PSPTO_3316): type II secretion system inner membrane protein GspF [Cell motility]
- gspE (PSPTO_3317): type II secretion system ATPase GspE [Cell motility]
- PSPTO_3343: glutathione S-transferase family protein [Post-translational modification, protein turnover,and chaperones]
- PSPTO_3378: AI-2E family transporter [Function unknown]
- PSPTO_3465: Ku protein [Replication, recombination and repair]
- PSPTO_3478: DUF2789 domain-containing protein [Amino acid transport and metabolism]
- PSPTO_RS18015: type VI secretion system tip protein VgrG
- PSPTO_3502: UPF0104 family protein [Function unknown]
- clsB (PSPTO_3503): cardiolipin synthase ClsB [Lipid transport and metabolism]
- PSPTO_3504: endonuclease/exonuclease/phosphatase family protein [Replication, recombination and repair]
- yegS (PSPTO_3527): lipid kinase YegS [Nucleotide transport and metabolism]
- PSPTO_3545: type 1 glutamine amidotransferase domain-containing protein [Function unknown]
- PSPTO_3546: hypothetical protein
- PSPTO_3580: methyl-accepting chemotaxis protein [Cell motility]
- PSPTO_RS18670: hypothetical protein
- PSPTO_3626: lipoprotein
- PSPTO_3655: putative zinc-binding peptidase [Function unknown]
- PSPTO_RS19045: metallophosphoesterase [Function unknown]
- PSPTO_3700: aldo/keto reductase [Function unknown]
- PSPTO_3701: transporter [Inorganic ion transport and metabolism]
- PSPTO_3704: MFS transporter [Amino acid transport and metabolism]
- PSPTO_3708: NAD(P)H-dependent oxidoreductase [Function unknown]
- PSPTO_RS19170: hypothetical protein
- PSPTO_3748: HlyD family efflux transporter periplasmic adaptor subunit [Defense mechanisms]
- PSPTO_3768: lactonase family protein [Carbohydrate transport and metabolism]
- PSPTO_3857: acyl-CoA dehydrogenase [Lipid transport and metabolism]
- PSPTO_3882: ABC transporter ATP-binding protein [Inorganic ion transport and metabolism]
- PSPTO_3883: HAD-IB family hydrolase [Amino acid transport and metabolism]
- PSPTO_3890: FKBP-type peptidyl-prolyl cis-trans isomerase [Cell wall/membrane/envelope biogenesis]
- PSPTO_4020: GNAT family N-acetyltransferase [Transcription]
- PSPTO_4084: right-handed parallel beta-helix repeat-containing protein [Secondary metabolites biosynthesis, transport, and catabolism]
- PSPTO_4103: hypothetical protein [Function unknown]
- PSPTO_4134: ligase-associated DNA damage response exonuclease [Translation, ribosomal structure and biogenesis]
- PSPTO_4135: ATP-dependent DNA ligase [Replication, recombination and repair]
- PSPTO_4143: hypothetical protein
- mucB (PSPTO_4222): MucB/RseB C-terminal domain-containing protein [Signal transduction mechanisms]
- mucA (PSPTO_4223): sigma factor AlgU negative regulatory protein [Signal transduction mechanisms]
- algU (PSPTO_4224): RNA polymerase sigma factor AlgU (RpoE) [Transcription]
- PSPTO_4237: lipoprotein
- PSPTO_4282: hypothetical protein [Transcription]
- PSPTO_4349: phosphatidylserine/phosphatidylglycerophosphate/cardiolipin synthase family protein [Lipid transport and metabolism]
- PSPTO_4350: YceI family protein [Function unknown]
- PSPTO_4356: helix-turn-helix transcriptional regulator [Transcription]
- PSPTO_4357: MFS transporter [Amino acid transport and metabolism]
- PSPTO_4381: DUF481 domain-containing protein [Cell wall/membrane/envelope biogenesis]
- PSPTO_4484: BON domain-containing protein [Function unknown]
- PSPTO_4516: hypothetical protein
- PSPTO_RS23455: hypothetical protein
- PSPTO_4546: PLDc N-terminal domain-containing protein [Function unknown]
- PSPTO_4555: SIMPL domain-containing protein [Function unknown]
- PSPTO_4577: glycine betaine ABC transporter substrate-binding protein [Cell wall/membrane/envelope biogenesis]
- PSPTO_4578: ABC transporter permease [Inorganic ion transport and metabolism]
- PSPTO_4586: DUF3015 domain-containing protein [Function unknown]
- PSPTO_4652: (2Fe-2S)-binding protein [Energy production and conversion]
- PSPTO_4673: hypothetical protein
- PSPTO_RS24375: IS5/IS1182 family transposase [Replication, recombination and repair]
- PSPTO_4772: DUF4062 domain-containing protein [Transcription]
- PSPTO_4780: thioredoxin domain-containing protein [Post-translational modification, protein turnover,and chaperones]
- PSPTO_4840: NUDIX hydrolase [Lipid transport and metabolism]
- PSPTO_4843: alpha/beta hydrolase [Lipid transport and metabolism]
- osmE (PSPTO_4903): osmotically-inducible lipoprotein OsmE [Translation, ribosomal structure and biogenesis]
- PSPTO_RS25355: hypothetical protein
- PSPTO_4906: bacterioferritin [Inorganic ion transport and metabolism]
- PSPTO_4974: DUF3298 domain-containing protein [Cell wall/membrane/envelope biogenesis]
- PSPTO_RS25995: immunity protein Imm5
- glgP (PSPTO_5165): glycogen/starch/alpha-glucan phosphorylase [Carbohydrate transport and metabolism]
- PSPTO_5169: outer membrane protein assembly factor BamE [Function unknown]
- blc (PSPTO_5170): lipocalin family protein [Cell wall/membrane/envelope biogenesis]
- PSPTO_5226: cell division protein ZapA [Cell cycle control, cell division, chromosome partitioning]
- PSPTO_5340: OFA family MFS transporter [Inorganic ion transport and metabolism]
- PSPTO_5351: lipoprotein
- PSPTO_5390: hypothetical protein [Function unknown]
- PSPTO_5407: FdhF/YdeP family oxidoreductase [Energy production and conversion]
- PSPTO_5408: hypothetical protein [Function unknown]
- PSPTO_5492: GlsB/YeaQ/YmgE family stress response membrane protein [Function unknown]
- PSPTO_5502: hypothetical protein [Function unknown]
- PSPTO_5529: DUF3617 domain-containing protein [Function unknown]
- PSPTOA0002: ultraviolet light resistance protein A [Transcription]
- PSPTOA0003: hypothetical protein [Replication, recombination and repair]
- PSPTO_RS29505: hypothetical protein [Replication, recombination and repair]
- PSPTOA0012: hypothetical protein [Function unknown]
- PSPTO_RS29525: hypothetical protein
- PSPTOA0014: AAA family ATPase [Cell cycle control, cell division, chromosome partitioning]
- PSPTOA0015: chromosome partitioning protein ParB [Function unknown]
- PSPTOA0017: CesT family type III secretion system chaperone [Function unknown]
- PSPTOA0018: type III effector [Function unknown]
- PSPTOA0019: hypothetical protein
- PSPTOA0027: mobilization protein
- PSPTOA0030: glycoside hydrolase family 25 protein [Cell wall/membrane/envelope biogenesis]
- PSPTOA0031: glycoside hydrolase family 10 protein [Function unknown]
- PSPTOA0032: glycoside hydrolase family 68 protein [Carbohydrate transport and metabolism]
- PSPTO_RS29625: Com family DNA-binding transcriptional regulator [Function unknown]
- PSPTOA0035: FadR family transcriptional regulator [Transcription]
- lhgO (PSPTOA0036): L-2-hydroxyglutarate oxidase [Function unknown]
- PSPTOA0037: MHS family MFS transporter [Amino acid transport and metabolism]
- PSPTOA0039: helix-turn-helix transcriptional regulator [Transcription]
- PSPTOA0057: type II toxin-antitoxin system RelE/ParE family toxin [Function unknown]
- PSPTOA0058: hypothetical protein
- PSPTOA0061: hypothetical protein
- PSPTOA0064: DotA/TraY family protein
- excA (PSPTOA0065): plasmid IncI1-type surface exclusion protein ExcA
- PSPTO_RS29995: hypothetical protein

Regulator: AlgU
Function: algU (rpoE),  hrpR, alginate biosynthesis, stress resistance: oxidative, osmotic, heat, UV, and metal ion stress
Category: Stress Response
Overlap with the known regulon: precision 21%, recall 70%
